Organism: Homo sapiens
Source: DIANA-TarBase v9

Targets supported by HITS-CLIP (6):
CHL1, ZFHX4, CTNND2, MAP2, RTN4, ANK2

microRNA: hsa-miR-1267
